Organism: Homo sapiens
Source: TFLink, small- and large-scale evidence (part 1 of 4)

Targets (13382):
TMEM87A, C2orf76, GDPGP1, CFAP263, TMEM63B, SAR1B, AHI1, IL37, C11orf71, BPNT1, FRS3, LRRFIP1, ERC2, SH3GL1, CCDC191, FADS3, SETMAR, ADAMTS1, PLD2, AGK, GPN1, SDF2L1, MAP3K13, PMS1, CYB561D1,
CLEC11A, RSAD2, SHISAL2A, ATP6V1B1, DFFA, ARL4D, UNG, DNM1L, KRI1, KIF5C, RHOU, RBM41, AMD1, MYL10, TRAK1, ZNF213, FLYWCH2, SMG8, ZSWIM1, NEDD4, KNDC1, DGKA, YDJC, SUCLG2, POLE4,
GMFB, RPLP1, FMNL3, PFDN4, IRX3, PCSK1, AFDN, TMEM183A, OST4, CLN3, CCDC167, OSBPL11, BICD2, TMPRSS11F, HOMER2, MSMP, CLIC4, ABCC5, TMCO5A, PABPN1, RIT1, LYSMD1, PRSS51, MRPS27, ARFGEF2,
PPP1R11, BAHCC1, FAM149B1, SRSF5, ART5, ADH5, TMEM59, DHRS12, IRF1, ACTN3, SPOP, TLR1, ARMC1, THSD7B, MYC, FNDC8, CIAPIN1, DAB1, ZFP30, SMTN, MSRB1, CUEDC1, MPV17L2, VEZT, UST,
CADPS2, VPS26C, SAMM50, PHYH, SCNM1, MMP23B, RAD17, PDF, TSPAN4, KRT15, VPREB3, ZBED5, KCTD11, NF1, FAF1, FAM181B, CNPPD1, TIMM44, TEF, QTRT1, CCL26, USP46, LIN7C, PIM3, CDC34,
AKAP1, ARHGAP26, MATCAP2, PRMT2, TMT1B, WDFY3, HIRA, SLC22A17, SPATC1L, AFG1L, AKIP1, FBXO24, PIP, PCYT2, PPM1D, WDR55, USP47, TAF9B, MAP1B, ANKRD53, EIF4G2, ULBP3, KHDC1, CPNE3, ARAP2,
ARL2-SNX15, ACTR1A, CYP4V2, ZNF12, ITIH6, ATP5IF1, FOXI2, GLI1, PLK1, IFNA2, SNX12, ARHGDIG, FAM8A1, SNX11, KCNK5, BRK1, CLSPN, LDHC, ZFAND1, DDX19A, ABHD11, MEAF6, MED26, SPINT2, GNAT2,
CREM, ARF1, HBS1L, PALS1, CTBS, MED12L, SLC38A11, BCKDHB, ITGA4, EXOSC10, DBNDD2, ZNF616, NXNL2, TNFRSF11A, TIPE1, EIF2AK2, MARF1, SLC25A27, SELENOI, ZCCHC14, FAH, RILPL2, SGCE, GSK3B, PNRC2,
MYPN, RPS15A, FHIP2B, YY1, STRIP2, CYP2J2, CEP131, MUC1, SARS2, ZNF18, RALY, SF3A3, DLC1, PUM1, RAF1, SH3PXD2B, TRAPPC10, MANSC1, N4BP1, MITD1, RIOK1, METTL22, ADAP1, FBXL2, ARMC8,
ZNF337, IFITM2, ADSS1, HECTD3, DNAJC16, COX6B1, LCORL, AARS2, NXPE1, OOSP4A, ZNF621, DNER, DNAJC11, UBXN1, FTCDNL1, PFDN5, CLYBL, HUNK, TSLIG3A, PMEL, ACAD9, FITM2, ZNF823, ANKRD26, TRAJ10,
LAMTOR4, ZDHHC4, TRIM47, KRR1, WDR73, TLN1, UBR1, MAFB, ESF1, DRC1, RBFOX2, SLC39A6, TERF1, WAS, PDK1, ZDHHC23, IFT88, PTDSS2, SEC61A2, LRRC4B, HNRNPH3, SEM1, ZFHX4, KLRG1, VRK3,
COX8C, NUP42, MED21, ZHX3, DPH7, SYNE1, CSNK1G1, VCPKMT, RPS12, HNMT, PRMT3, RASGRF1, ACSL6, PSMB10, RPL38, TRAJ34, RBPJL, H2BC21, SLC18A1, AP3B1, F13A1, HMCES, ALG14, GRN, ZNF501,
NTMT1, ADORA1, USP15, MAPDA, MDFIC, GATAD2A, FOXQ1, NECTIN2, USP5, ERN1, PEG10, MMP24OS, ARSA, TMEM106B, ANKRD37, CLTB, ALG2, RSL1D1, HSPBAP1, THAP4, MAP7, MAST3, SUCLG1, MAP3K8, ADGRB1,
MYBBP1A, VAMP4, ZACN, PMM2, MTMR11, SLC13A2, DAD1, LACTB, SUSD3, DPH1, GXYLT2, MGST2, CREB1, ZBTB45, TMEM9B, SGCA, U2AF1L4, ZNF780A, LCP1, AFG3L2, LAMC1, EXOSC7, GBP2, PCDH1, IGSF5,
SOCS5, HNRNPF, URB2, BEND3, TCAF1, MRPL13, HABP4, ZNF45, HS3ST5, FARSA, MUC19, USF2, TRADD, CCDC175, VDAC1, FCAMR, SLC52A3, ACAP3, NECTIN4, ATP5MJ, EXOG, MRPL10, C16orf95, GABBR2, MAST2,
SH3KBP1, OLFM1, PPP2R3B, CDNF, NT5C, GGA3, ZNF670, CDC25A, SNX30, ACVR2A, LIPT1, ATG2B, CHST11, WASHC4, MET, FLNA, SRI, KCNA2, CASD1, RAB21, ZNF655, DHTKD1, TXNIP, VPS37A, GNAI1,
LOC112694756, TOB1, MPI, CASTOR1, PAMR1, OVCA2, TM4SF5, CDO1, WNT6, C12orf43, LRP2, LILRB1, MTRR, DNAJC17, CDC23, TP53I3, TRAF3IP2, CLEC2D, TMEM140, NDUFAF5, TEKT1, XPO6, RABIF, MBNL1, CPA6,
TSPAN9, WWC3, VPS11, ATP4A, RSPH4A, MTIF2, PRKAG2, MB21D2, PSME4, TNS2, LIMA1, NTPCR, DCUN1D4, TMEM54, ZWINT, PIF1, SLC45A3, GDPD1, CA9, ERBB3, MAGI1, CHST3, EEF1AKMT4, PRMT7, BIRC2,
FOLR3, DIAPH2, ATXN7L3B, GBGT1, CFAP206, WHAMM, RGS7BP, CMTM2, ARNT, MPC2, MBLAC1, ATP2A2, MYL12B, SMARCE1, TASOR2, PPIG, IGHV2-70D, EEF1B2, SNTG1, THSD4, RASEF, MTF1, NFKBID, SLC33A1, MFSD12,
RPAP3, DTWD1, NPR2, REPS2, HACD2, ZNF469, TCF20, BTG2, S1PR2, NDUFA3, CCDC142, DIP2B, APOBEC3C, SLC30A5, FAM168A, POLE2, LDAF1, CIART, EML5, PWP1, EIF1AY, GPR150, RHOH, PGBD4, SMC6,
POGLUT1, SYT1, SACM1L, ATP5MC2, RAP2B, POMP, TSTD2, EOLA2, UGGT1, RNF43, UBE2M, SPICE1, GAL3ST2, CLEC20A, KCNJ4, HJURP, PCSK2, CSE1L, ANKRD1, ADPRHL1, DENND2D, SAMD8, RESF1, HEXB, DHRS3,
SAFB2, TMIGD2, PRRC2A, INTS2, VMP1, VNN1, C16orf54, CST9, MMADHC, LYPD6B, GPKOW, ELP3, VPS36, RHOD, ZNF878, RPL18A, HOXA11, DNAJC21, ANGPTL2, ZNF433, ADGRG5, TRAJ54, FNIP1, C1QL4, GCAT,
RFC2, YTHDF3, PTPRG, CCDC184, MATN1, CFAP52, NRG2, RTEL1, UCP2, NEIL3, QNG1, PRXL2C, RPL3L, SCOC, EXOSC4, ACTR6, SELL, TMEM106C, TBC1D31, YJU2B, GSTP1, RBIS, UCHL1, TPMT, PTGR2,
BATF2, AK9, CUL7, TEX9, SPARC, CYB5R5, WDTC1, TBC1D2, ADAM22, LIG3, EIF2B1, CMC2, PBDC1, ELOF1, GPI, RPS6KB2, UBE2Z, ATP8B4, ITIH4, TENT4B, RNPS1, RNASE11, AADAT, LRIG2, P2RY14,
IMMP2L, CCDC148, PCOLCE, POP5, LONRF3, CHKB, NDUFAF7, NBPF15, MRPL33, ZNF841, RCOR3, ZNF771, COPZ1, NDOR1, CTNNBIP1, ARL8A, BTBD8, DCAF12, RNASEL, KCTD8, RAPGEF1, COIL, ABHD3, CTPS2, RPS17,
MMUT, PTGER4, GRXCR2, DZIP3, RBM18, MAP3K5, CCDC24, RB1, HCFC1R1, CLMB, PPP1R2, PDXK, KREMEN1, KIF1B, MTREX, RPS23, ANKMY1, BRD3OS, CEP164, C10orf67, ZNF668, AIMP1, GCSH, ABCF2, LYRM7,
KRIT1, L3MBTL2, ZSWIM7, FNTB, ATXN10, RPL21, FCRLB, TOB2, IGHV2-70, S100A12, STAT2, TMEM135, TRIB3, TPM3, SHPRH, ZNF23, SHC4, HAND2, ZSCAN23, MRPS18B, NOP53, DCDC2B, PCGF6, AEBP1, TMX4,
RHPN1, NME6, ZKSCAN3, THAP11, RFC1, RACGAP1, URB1, RPL17, MED24, JMJD4, TIGD2, TAB2, SLC25A33, MTBP, ARSB, F8, RHOA, VKORC1, TAF2, TPD52L2, ANP32E, SLC35B2, CYSRT1, NPHS1, RFX2,
TMEM125, MELK, CAB39L, UBE2B, IQCB1, NOB1, SEC13, TGFBI, RNMT, TLR9, H6PD, ZC3H11D, HAUS1, LILRA4, NTN1, POLR1F, NLGN2, ATOH8, KIF21A, TPP1, ACTBL2, STX6, MTMR10, BUD23, FIP1L1,
WNT1, CNGA1, C7orf57, ALDH6A1, ZWILCH, RPL34, DIAPH1, TROAP, CRIP1, CACNA2D4, EFCAB6, DNASE1L3, DHRS11, SLC25A17, IFTAP, MTX2, MED16, TFAP2A, TMEM11, NPPB, SUMO2, H2BC11, IPO11, PRELID2, INSYN2B,
STK3, KTI12, NOL11, TENT5D, EOLA1, HSD17B4, IL4R, RS1, FBXO30, HCK, TRAPPC5, USP37, NICOL1, JADE2, PLPP3, ZNF66, HECW2, PEDS1, BAZ2A, PTGES3L, NUP210, ATP6V1C2, SPG7, H2BC18, RDH14,
NRCAM, SMDT1, CNOT11, AKAP8L, MUC13, FBXL17, GNA12, ZNHIT3, SSTR5, WDR4, TNFRSF18, CNTNAP2, HLA-DOA, ALG1L2, BACH2, C12orf42, RGS1, WDR12, S1PR5, DSG2, RNF181, UBA2, CRAMP1, WTIP, RPS20,
SH2D3C, CEPT1, OGFOD2, KIFBP, CFAP70, CHMP3, S1PR4, TRAJ6, ANGPTL6, CDC50A, INTS1, MKNK2, FCRLA, MRPS22, HOXC10, GARNL3, ETFBKMT, ADAM19, MAN2B1, PIWIL3, ATG10, ATG16L1, ZNF713, BAG5, MMD,
TRIM34, VPS51, DMC1, PICK1, FTSJ1, ZNRD2, DYNC1H1, SCUBE3, PRDX3, ZFP36L2, TMEM105, IL17REL, CRBN, VPS33A, NUDT19, LRRC8B, RGS9BP, NEDD8, ILDR1, FEM1B, RORA, THEMIS2, ST20, NASP, AAMP,
MAT2B, KLHDC7A, GABPA, ANAPC10, TMEM116, ZNF239, ZNF710, PTPN18, POLR3K, NEURL3, SF3B3, EVA1A, TRAM2, NDUFC2-KCTD14, UQCRB, NET1, KL, GNS, COPG2, KRTCAP3, ZNF75A, DESI1, CD24, RAD54L, LECT2,
VMA22, KRT79, SUV39H2, JPH2, ANKRD65, ZNF207, NOL7, ZNF133, POLR2A, PLA1A, HYAL2, BHLHE40, FAM3A, ELF4, EXD1, C3orf49, RPH3A, CENPS-CORT, FZD4, UACA, ZNF627, TMEM138, TASOR, CCL3L1, ENDOV,
SNRPB2, FOXRED2, RDH10, KIAA1586, XBP1, NR1D1, CBFB, SYDE1, UBTD1, HES6, TJP2, ESD, CMBL, RARA, WDR20, LIN54, SUMO1, HEYL, FYRD1, APELA, WBP1, TNPO1, DYNLT2B, EPB42, PEAK1,
NEUROD4, APOO, ARHGEF7, USP10, FBXO46, CDK2AP1, KCTD17, EXOC6B, EFCAB13, MIS18A, CD46, ZC3HC1, ZNF775, WNK1, CCDC102B, ARHGEF6, LRIT2, PLP2, VTCN1, MT1G, GAS2L1, CYB5D2, PIWIL2, TKT, MLXIPL,
FOXD3, ANO9, MTRF1, TSPYL4, SNRPG, STMN3, PIP4K2B, AQP5, TRDV2, SPECC1L, TMLHE, CASP2, TBC1D25, GCH1, MORN2, TMEM14B, SMIM12, KIF13A, OAS3, CENPM, PPM1H, PUS10, ANO6, TMEM248, NHERF2,
THAP9, TLE2, COPG1, PCIF1, DENND4B, CRISPLD2, BNIP3, POLRMT, TUBB4B, H2AC18, NKIRAS1, FUS, MYG1, NAIF1, LST1, MYB, PVRIG, GFPT1, BCAS3, DNAI1, ZFP41, MAP4K3, ZG16B, ANK1, BCR,
EVI5L, PREPL, XPO4, SLC15A3, DIO3, KAT7, CRTAP, LHX5, FREM2, MADCAM1, ACTN2, SIX2, OR6J1, NOC3L, GMPR, ELL2, CAPS, CNN3, NPEPPS, SAV1, NUDT4, KANK1, CMTM4, NAGPA, ACER2,
FAM162A, DAO, CACNA1C, ADAM28, TRAF7, CLOCK, CACNA1H, MALT1, LYAR, BCAS4, PKP1, CD180, DLL3, GID8, GCNT3, FPR1, OGFR, CHRNA6, CKAP2, HMGN3, SLC10A3, EML3, SNAI1, EEF1A1, INSR,
TRAV13-2, PCNX2, ANP32B, TRMU, VASN, CALM1, TM2D1, CCDC62, GLE1, GTSE1, ARL2BP, AGFG1, PAPSS2, RPL10A, DDX5, TCTN1, CSPP1, PDSS2, POP1, SLC35D2, GPX2, SEPTIN8, RIMBP2, SLC35F2, H2AC14,
CASKIN2, CNOT9, ZNF541, MSC, ORC4, SLC25A20, CORO2A, SCAI, TMEM219, HMGN1, USP34, SETD4, ZNF865, LANCL1, DTD2, FGFR4, FBXW8, GYS2, DUSP2, ZRANB2, ERG, NAT14, SLC16A10, DSC2, SLC25A13,
FNTA, ZNF322, DOC2A, LAMB2, GRM2, PHB1, TFDP2, COX7B, LOC730098, ARSJ, ZNF16, ENPP4, EDEM3, SLC16A11, WDR17, FAM180B, MKRN1, UPK2, CINP, ZDHHC16, NOL4, NSUN2, HPF1, PLCG2, ARID3A,
PIK3AP1, NUDT3, ABHD17B, COG4, OR8S1, CD300A, SBF2, TIFA, BCL2L12, PTPMT1, NPHP3, RNF5, PLIN4, ALDH1A2, DIPK1A, GABARAPL1, CDS1, BMERB1, EP400, WRN, SRP68, CLPP, ADM, GLS, GART,
OVOL3, ZNF566, ITGB5, TRAV3, NEDD8-MDP1, VCL, RAMAC, CALML4, TRMT1L, EPSTI1, GLIPR1L1, SREBF1, AZGP1, CARHSP1, TYMS, ARSD, RABGAP1L, LRIF1, C21orf91, CSRP2, NEK7, LYPD8, CDKN1B, AKIRIN1, SOX13,
USP28, CUL4A, USP30, RBBP5, BMP1, MYO6, ZNF394, DDX54, H2AJ, CGB7, IST1, OXA1L, PTPN3, PTGFR, POLR1H, CCL17, C1orf52, ELL3, GGT1, TRIM11, FGF22, PIGBOS1, HOXB3, DHRS9, RPA1,
GFER, TTC5, ACSS1, TRAPPC2L, KLHDC1, SH3RF2, RAG1, SRRM5, MFNG, ZNF142, ALDOA, BRINP1, XRN1, PSMD11, MPZL2, CCNE2, PSMA7, LCLAT1, RAB33A, SHISA5, NCKAP1, ADGRD1, RRP8, RELT, OSBPL6,
PTK2, MBTPS1, MAPKBP1, CNPY1, INPP4B, ARL5A, CELSR1, CALCB, KCNMB4, ZNF275, SOAT1, ING4, IPO5, NDUFC1, PSTPIP2, RTN4IP1, VEGFA, KLHL22, AIRIM, IFITM10, MYO7B, PNLIPRP1, PABPC4, CABP7, RPL7A,
ASDURF, ADAMTS6, ERI2, SKIC2, UBE3C, SGTA, SMAP1, RNF130, NCBP2, H2BC4, DENND1C, IFNGR1, PRR14L, BRD10, FBXL3, RBM33, AFMID, IDS, FBXW2, GOLGA1, FLVCR2, DMRT1, RAB8B, CRYGC, DPM2,
RPLP2, IRAG1, HDAC8, RPS6, TRAF1, CILK1, ARHGEF1, LACTB2, PAIP2B, IQCH, SLC24A4, SLC26A8, ABTB3, TMEM253, SUN1, CCDC112, GLRB, ERBB4, DNAJC3, ADORA2A, MOK, COL4A1, MEAK7, CATSPER1, ZNHIT1,
ZSCAN30, ZNF846, MRPS23, RPS21, CAPG, SWSAP1, CENPW, KIF1C, ZNF850, MT-ND1, C1QTNF6, BANK1, ALAS1, UBXN8, SRGAP2C, SQSTM1, EFR3A, LSM3, GNAS, RAB1A, RPS28, MXD1, IPO8, TTC14, NCCRP1,
THNSL1, ZC3H12C, ZYX, RNASEH2B, HSD17B14, GNB2, TRABD2A, MCL1, MYCN, JPT1, PSORS1C1, CMPK1, MRPL24, ELFN2, CD177, SPIRE1, CCR1, CD86, COX7A2L, SLC35F6, GHDC, ARPC4-TTLL3, TMEM186, BMF, GPX3,
LPO, MRPS21, YARS1, SMARCA4, BMS1, ZNF829, ABHD14A, SAE1, NIT2, SPOCK1, SELENOT, VOPP1, DNAJC2, ATP6V0B, UTP18, EI24, CHRNE, PSMD3, SEC61G, SULT1C4, NGEF, CYP1B1, PDHX, TMEM185A, TPSB2,
HOXA6, TMEM41B, CACHD1, ADSL, LRRK1, TMEM86B, SLC40A1, OSBPL9, TRAV30, COMT, TENT5B, LETM1, ACSS2, KLF2, TNC, RTCA, RELB, TSPAN3, PRKRA, ZNF177, AKAP19, ADRM1, METTL14, ASAP1, RASSF2,
THUMPD3, CLK3, TARS2, TRAV14DV4, UBE2V2, EIF4A3, ADHFE1, HYAL3, TYRO3, BECN1, CPOX, RRP1B, ARL6, CCNE1, ANKRD52, C1orf174, DGUOK, ZNF350, DDX24, ABCA7, FAM237B, PPP1R8, C6orf47, TMEM178B, MYO1B,
TMEM240, GSDMC, CDC5L, STOML1, PRIMPOL, KLHL12, TRBV7-2, GABRE, CACNA1D, HDHD2, MAP3K6, PHKB, RYBP, BLTP1, ANKRD54, GPATCH4, SOS2, ZNF383, APOL1, CCDC15, SPTB, FASTKD1, IGLL1, CDKN2D, ASNS,
LIAT1, TSN, TOGARAM1, ZNF185, CCT6B, SCFD1, PPIE, DCAF1, CSRNP1, METTL21A, GALNS, SHC2, YBX3, HUS1, DHX38, SLC38A10, SFI1, FAM86C1P, CHKB-CPT1B, EDEM2, ARRB1, RSPH6A, EIF1B, TBX2, GNA13,
KEAP1, KPNA3, BLOC1S4, E2F3, PRR4, PLEC, POPDC1, CLNS1A, MARK4, RPS7, RPS15, KLHDC3, CCNK, POLR1G, DRC9, SDC2, NEDD9, SNRPD3, DBNDD1, RGP1, RBM15, ATP1A3, RAI14, CAVIN1, MRPL9,
PRPS1, SH3GLB2, PCMTD1, SPRYD7, IER3, HMSD, SAPCD1, RNASE6, NUAK1, ALPI, ITGA5, SP3, RAPGEF5, BUD31, MYLK2, CXCL17, KBTBD8, HOOK3, RNF4, MIGA2, ATP5F1E, RPL22L1, ADGRD2, LCN8, SH3BGRL3,
FASTK, TSEN2, RPL36, CEP112, GFRA3, EPHA1, SGPP2, ZNF138, SLC25A30, HOXC12, RPP25, SLC2A12, IFT172, MAP2K7, MIOX, HACL2, RPS5, FAM76A, RPL17-C18orf32, TBC1D30, SHQ1, RUMY2, TICRR, SBSPON, AP1M1,
TRAPPC3, ZNF10, VCP, CLU, DPF3, APBB2, KLK15, IKZF4, DDX11, VANGL2, REX1BD, PDZD11, CFAP157, GEM, COP1, CDK16, ALG9, ATP2A3, XKRX, CPAP, PSMG3, C20orf96, TGDS, PROSER1, CUX1,
ESYT3, SPC25, GEMIN5, AKAP11, RAP1B, VAV2, CLEC4A, ALOX12B, GAS1, BCAP29, TNFSF11, AGO2, YIPF2, BTNL9, ROCK2, ATF1, TES, CDC27, POLR2J, THOC5, CYREN, INTS6, NKAPD1, NUDT2, RRAGB,
LENG1, TXNDC12, LEF1, RFXAP, MSMO1, DRC2, USP21, POLR2F, HNRNPL, KATNIP, VPS29, DAZAP1, CCSER2, TASL, ELMOD1, RANBP9, ZNF33B, KNL1, XPC, LRP6, TICAM1, KRTAP5-10, TFCP2, LRRC42, ZNF134,
THEM6, SCAMP4, NUP155, ZDHHC3, CAMK1, FMN1, VSIG2, CASK, ACSL5, CHURC1, SMNDC1, ZNF319, RFX7, MAVS, LIG1, CPLX1, GAPT, ERMN, RBM5, PFKM, PARVA, FAM114A2, THYN1, USP38, ATP5MC1,
MINAR1, ATP1B2, HAS3, SLAMF6, CHD1, TMEM169, MS4A14, CORO7, GRSF1, HCAR1, TBX3, RUNX1T1, GHR, PITPNM2, IFT56, TMEM184B, ACACB, IL1RN, FAM78A, PPP4R3A, PRPF40B, TTC9, FAT1, TNFSF13B, THAP6,
KDM5B, TTLL12, FOS, DHDDS, TET1, HMG20B, SLC12A8, GOLM2, ERP44, FOXS1, ZGPAT, SCML1, TNNT2, LRP1, ABCF3, APBA3, TFRC, PEX19, CHPF2, EIF2D, TAFA3, M1AP, B3GNT3, NEMP2, DNAAF4,
SELENOK, SLC35B4, MCRIP1, JOSD2, PAM, SPOCK2, JAK3, UCHL5, UBR3, CARD10, CSNK1E, SELENOM, PPP1R1A, FBXL16, ZBTB22, HSPE1, ENO3, FCER2, IGFL4, FBXO5, KANSL2, PPIF, RBMXL1, KCNG4, PGK1,
EPB41L5, SMARCA5, PI4K2B, STIL, IGSF8, THAP5, SYBU, GPHA2, MSH5, ACO1, CLUH, CPSF3, PYCR1, FOXO3, RPRD1A, TRAV26-2, NLRP3, HERC1, DDX18, HMX1, SRSF3, SERTAD4, KRT17, EDN3, YJU2,
ANKZF1, ZNF425, KCNH6, PARG, RAB39B, NOLC1, LOXL1, SYSRN, TUBB, ELK3, DCTN5, CEP95, ORAI2, ARL14EPL, RTL8B, LPCAT4, ABHD10, HMGXB3, ZNF500, KCNA1, CERS5, SRFBP1, ADCY5, ALDH18A1, MCRS1,
DLL1, PTGR1, HECTD4, DCTN2, MYLK, NDUFA7, HCAR2, SPAG7, TMEM170B, ZCCHC10, DEDD, KCTD15, WDR18, POLR2D, MTHFD2, FAM151B, AXDND1, SPECC1, ZNF107, REXO4, HMGN5, RAD18, BAG4, SLC25A28, TULP2,
CFAP69, PPP6R2, RPS25, RAPGEF6, ALDH1B1, CCDC61, ZNF85, SAP130, SLIT2, SPTY2D1, ZNF205, MAP3K14, ZFYVE16, KIF5A, ITPR2, MASP2, KDM4A, CALR3, CGRRF1, ZC3H4, HSCB, DYRK3, RXRA, RCE1, CBR4,
HS2ST1, NR2F2, ID2, REST, CELF3, LGR6, TBP, FDX2, SLAIN2, SEL1L3, ESRP2, GIPR, VSIG8, MNX1, TNFSF9, PLK5, SEMA5A, DNAJC1, CDHR1, PIAS2, SETD3, MRFAP1L1, TTLL9, DIP2A, MIS18BP1,
TSHZ2, SLC50A1, ZDHHC12, MPZL3, CHDH, TIMELESS, TRIM45, TRIM62, PLCG1, MFAP3, CPSF4L, ELF1, CREBRF, CLIP3, CD19, TEX10, MEIG1, BHLHA15, DCXR, EHBP1L1, SOX8, GNB5, FCRL1, CARD14, F2RL2,
MAK16, ATP11C, LYSET, RIDA, INHBA, CHI3L2, MTMR14, ZNF568, OSCAR, RWDD4, DDR1, ZNF362, ARPC3, ZNF106, ZDHHC17, ZNF607, PPIA, DEFB1, TMEM41A, DGKD, GTF3C4, TRAPPC4, KRT3, IL23A, ZNF480,
ASAP3, ZNF365, CDC37L1, ADAMTS3, CSMD3, SLC5A3, SLC12A9, UBB, EIF2AK4, LYRM9, MFSD8, LIMK2, RALGAPA2, SLIRP, SH2D7, SNRPB, STX1A, PTHLH, RLIG1, TMEM106A, WDR11, ZNF33A, NMB, TRIP6, AIF1,
MAF1, PKD2L1, PDE12, USP24, C9orf50, ZNFX1, PSAP, WAPL, PIGY, VPS54, LLGL1, NAA35, WBP2, VPS33B, ARL14, SERPINA3, GTSF1L, OTOR, MIS12, NFIX, RABEP1, HTR6, RPS16, PSME2, VWC2L,
MEF2C, AGGF1, DYNLT1, VWA8, TMPRSS9, CRY2, LAMC2, PCGF2, CLDN6, PM20D2, SLC22A11, EDN2, MDFI, TFDP1, APPBP2, USP14, CENATAC, DHRS4L2, PYM1, SLC24A1, HNF4A, REV3L, IMMP1L, XYLT1, COX18,
RDH11, CDKN2AIP, TMEM78, DENND3, TACR1, LMAN2L, THAP8, MARCHF8, LRTM1, FAXC, ZFP91, MED29, DNPH1, MZT2B, TBXA2R, FTH1, HCN3, ZNF783, KIF5B, RNF38, C1orf56, ZNF615, EXOC8, ZNF571, TSPAN1,
HDGF, SLC39A9, CHMP4A, GPAA1, BAP18, SKAP2, CASP7, PPP1R18, LETMD1, GPR82, FGF8, ANK3, GRHL1, ATF7IP2, RRAGD, ATXN3, LRRC8D, ATRIP, CHMP6, PPP2R5B, CAMTA2, GTF3C3, PPM1B, OS9, LNPEP,
ZDHHC14, TOR1AIP1, IMPDH2, SEMA3C, PELP1, FKBP1A, USE1, TMEM167A, ADAMTSL3, CDC14A, KRABD4, NFKB1, AGFG2, SLC25A14, STAC, DCAF7, PTAR1, TLR10, RAB39A, UBQLN1, ARMH3, GSAP, FOXM1, ANKDD1A, CCDC126,
NEBL, MCF2L, IZUMO4, MIF4GD, LCN12, YIPF6, COG8, KCNN3, ISCA1, OXSM, RAB3A, LYN, UBE2G1, TMEM250, CTSC, TPGS1, FAM53C, PLD4, PRKAG1, CAPZA2, TRMT61B, H2AX, MTERF4, VPS37B, HARBI1,
OR4D2, OSBPL10, LSR, OSM, ZC3H7B, TMEM17, ANGEL2, FH, ZSCAN31, RPL3, WNK2, JAK2, NSUN4, MUL1, DLX1, LDAH, SOX12, SCN4A, NECAP1, GPR3, TRGV9, DUSP12, SLC1A5, CCDC146, COX5A,
WDR82, CCDC160, APOLD1, SIGLEC6, MARS1, PDHA1, FAM120A, EVL, CMSS1, RALGAPB, BORA, C5orf46, NMRK2, CFAP251, UCKL1, NFATC3, CCDC86, CCNJL, HELT, PURG, CSNK1G2, SHFL, NEDD1, MAFG, BLZF1,
ANLN, LRP2BP, SESN2, ZNF552, FKBP1B, NOP58, TBC1D9, RNF212, REL, TRAV5, HDAC3, NMRAL1, GRB10, UXS1, AIFM1, ELMO1, MTAP, PARP3, BOD1, LSM4, IFT38, KBTBD2, BEND7, SYNGR4, RAB7B,
AIM2, KIF4A, PRDM4, TRAJ35, DOCK2, IGF2R, RNF187, ORMDL3, RFX5, FN1, SCRN1, ZNHIT6, TESMIN, PRKCSH, MSL1, ZEB2, VCF1, BCL2L15, ADGRG6, RPL41, DDX3X, GOLIM4, FOXK1, SACK1E, FKBP2,
PRTFDC1, WDR35, TMEM269, SLC25A16, WWP2, B4GALT3, PKN3, PTMS, GEMIN2, DUSP8, BBC3, CRYL1, SNX14, TNS4, IGLV7-43, CPEB2, EFNA5, HAT1, ASAP2, ZNF101, BAMBI, ZSCAN20, ZBTB40, UVRAG, FBXO21,
HNRNPDL, RASSF6, OTULIN, HMGB1, ZNF200, SRRD, HAUS5, NUDT13, MICAL2, UBR2, ERICH6, DCDC2, RAB32, SPCS2, UBR7, FUZ, TDH, PIKFYVE, UNC80, LCN2, USP11, SLC8A2, HIP1, CDPF1, ING5,
ENPP2, PLEKHG3, GDF15, OR51B5, UBR4, TCP11L1, LYL1, TOP2B, SIN3B, EBI3, KMT5C, SLC25A45, IPO7, TMTC4, RPL18, GPR108, ECI1, CD209, EPS15L1, CAMSAP3, DMXL2, ZRSR2, UNC119, S1PR3, SRGAP1,
EPHX1, MZF1, PDS5A, YIF1B, SFTA2, TBX4, ISM1, AK2, DYSF, STXBP4, HINT1, SERPINA5, IKZF1, QKI, ARFGAP3, TRIP11, HOXC13, CCND3, EMP2, SNX2, RBBP8, ENOX2, PRR19, FKBP10, ZFAT,
NT5C3B, GABBR1, TIMM10B, PKMYT1, CFAP298-TCP10L, CYB5B, ZNF428, PEAK3, GMPPB, ELK4, MAD2L1, IBTK, EIF3B, BMP2K, PIGU, RHEX, CTDSPL, PELO, PLEKHM1, GDE1, PRPF38A, MEPCE, TMEM47, CYS1, EEF1E1,
APEX1, C7orf25, SLC51B, PRKCB, SNAPC3, IFNAR1, YWHAG, RPS14, P2RX1, ACTL6A, CHTOP, KLRD1, RPA2, RHPN2, CENPX, APLF, ING2, ORC1, MISFA, SGTB, RRS1, RAB5A, ZNF34, MBTD1, QDPR,
ABHD8, RUBCNL, GDF5, ELOC, RBCK1, PCSK4, PARPBP, NOXA1, HRC, AACS, MRPL48, TIAM1, ALS2, FRMD5, DIO2, ARSK, SUGT1, ENKUR, KANSL1L, TARBP1, MOB1B, SLC46A3, PAM16, TSG101, SLC35F4,
CASP1, SUGP2, PITPNM1, GARIN5A, RARS1, CEACAM8, KDM5C, KDM6A, ZNRF2, DRG1, GSK3A, IMP3, OAZ2, SMAD3, WWP1, CHCHD2, PDE4D, RASAL2, FRMD6, FAM120A2P, ARHGEF4, IBA57, TPRA1, MAP3K7, KCND3,
IL10RA, ZFR, NDEL1, HROB, RCBTB1, FBXW7, SCN2A, MRPS17, AASDHPPT, POU4F2, AKAP9, NFKBIE, AIG1, SHOC1, TFB1M, MAP9, EMG1, SMIM1, KCNJ3, FOXP2, PER1, VSIG10L, DGKG, TMEM126B, GLIPR2,
FBXO47, TMCC1, NAE1, ZC2HC1C, MOV10L1, VAPA, TNFRSF10B, ZNF467, CDK4, RNF19B, RPN1, MAP7D1, SWT1, EIF3L, FGF14, NDUFS6, APBA2, CD109, OOSP3, ODF2, COX5B, RWDD3, ERLIN2, GPR37, BLACE,
FAM111A, PLSCR2, CABLES2, ZSCAN32, ETNK1, MLLT6, SPATA2L, NCAPD3, CADM2, MRPS30, GKAP1, NPM1, DMRT3, SNED1, KRTAP4-5, KCNQ5, POGLUT2, SREK1IP1, DOP1A, NPHP4, REXO5, MAD2L1BP, SPRING, MT-CO3, RPS6KA5,
LMAN1, SLC35A4, DENND2A, PLEKHO2, ATPAF2, MCM9, UBE2Q2, PRKN, BTNL8, PCDHGC3, ZNF653, GTF2A2, HSF1, VAMP7, SAMD3, NFXL1, SLC22A15, MEGF8, LTAP1, POLR1B, DUSP10, MAPK9, HOXC11, ERF, LRP4,
BRF2, ISYNA1, ARRDC2, HDIP1, MKNK1, CHD5, DNAJC14, RAB33B, CLK2, BAIAP3, ZNF75D, CARNMT1, POLR1C, USH2A, EXOSC9, GGA1, CSF1R, RPL5, CATSPERT, PYCR2, CTTN, EXO1, RTBDN, AP2M1, GPAT3,
MINDY3, MAP2K5, CNOT8, CCNB3, ATOH7, CCDC9B, DUSP1, RNASE8, ZNF625-ZNF20, NUDT8, NUBP1, ARL5B, MRPS7, SEC24B, MRGPRX4, PKIB, SIRPB1, NLK, SMARCA1, PHPT1, ACTA2, PSMD10, ZNF37A, TMEM114, USP32,
CR2, HSD3B7, TXNDC11, ACR, TAS2R14, BCL10, MTERF3, CHRM1, ZDHHC13, CISD2, FGD4, RASSF8, GLIS1, AASS, LBX2, CRTC1, PTPN9, NEK2, AKR1D1, LRWD1, TGFBR3, CNBP, PCDHGA12, WDSUB1, FAM50B,
TMEM126A, ZNF699, UBE2T, NPIPB2, OSGIN1, MALSU1, UQCC6, STC1, CCDC13, SLAIN1, BPGM, AP4S1, EXD3, DSE, ADIRF, PHF23, FAM174A, TDP1, POMK, CYP2W1, GIMAP8, G3BP1, ZNF462, GLI3, NACA,
HINFP, DNAJA1, IZUMO1, FRMD3, KLF1, ARHGAP22, STMN1, RIN1, INPP5A, TACR2, PRR7, RNF139, SYT11, CCDC33, RNF141, CXXC4, GATM, FSCN2, XAB2, MARCHF2, NR4A2, SHANK2, TADA2B, ARL14EP, DHCR24,
PIN1, LAPTM4A, DUT, ZNF282, ATP6V0C, MTOR, EBP, CHST12, VRK1, HOXB9, ATF7-NPFF, IGHMBP2, SCUBE2, FCRL2, ABCB9, SIGMAR1, TDG, DDX1, NCEH1, CEP83, DENND1B, SRGN, MYL2, PDCL, ADGRA2,
GRK3, ZBTB25, COPS4, DLL4, RARRES1, NDFIP2, BAP1, PPP1R7, DPPA2, FLII, CDC42EP2, GUCY2C, UGGT2, DRC5, GIPC2, UNC13D, GATA2, VWA5B1, MBOAT7, EPPK1, NECAB3, DTX4, DERL1, FGFR3, IGF2BP1,
TMEM231, RASA2, LRRC15, TSPAN16, KIF3A, HORMAD1, VMAC, P2RY11, ZNF557, CYB5D1, MNAT1, PABPC4L, CCDC91, PSMA2, DNAJC24, ZNF485, LIN52, PRRT1B, ISCU, WDR5, RNF138, PRR29, GNL3, POLQ, AVPR2,
STK11IP, ZNF2, STXBP1, OGFOD3, SUFU, ZBTB41, TPK1, ERCC6, CLDN22, ZNF674, NKX3-2, ARID3B, NOP16, RPL27A, ADCY4, NUDT1, SCAPER, ELAC1, FUT8, LRRFIP2, AKTIP, SRSF11, IVL, C14orf132, PTPRU,
RSPH14, MRPL57, FAM219A, CTH, CRYZL1, GPR27, CELF1, SYCE1, NRAP, LMNTD1, MICAL1, PDCD2L, NSUN6, TGIF2, ABLIM1, SARM1, LBHD1, SZRD1, IL19, ACAD8, NSL1, BLOC1S5-TXNDC5, MSL2, UTS2B, HEXA,
GTF2E1, ODC1, ZNF830, TMEM266, CCL3, PSD2, WDR33, TRAJ59, NAT10, AXIN1, TMEM132A, TMCO4, ARHGAP45, COL5A2, PIGX, CRELD1, ZNF689, HERC3, GLCCI1, DIABLO, PIK3R2, RPL32, TXNDC5, TAF5, SGSM2,
STK4, LIN9, LRRC45, GNRHR, SAR1A, PIK3R3, MDN1, DNAJC4, ZNF517, KLHL41, CLDN3, VILL, ETAA1, SLC25A44, ATP7A, MBD1, PATL2, BSDC1, AOX1, ENO1, ABHD16A, PACRG, CEBPZ, CAPZB, C9,
FAM227B, YES1, PDIA5, LYPD1, CAAP1, C1orf122, FBXW11, SOD2, PARP4, METTL13, PFDN6, GNPDA1, CCNL2, NFE2L2, RNF14, SRRT, TMEM52B, FAAH, ZNF852, FIG4, ZNF554, RASSF4, TUBD1, DDR2, GPATCH2,
NR0B2, JAK1, CHSY3, TYRP1, TRIM38, CEACAM1, RIBC2, NUP58, HEMK1, LNP1, ZKSCAN5, PPM1K, KLK6, LARGE2, PXN, KDM4B, PDE8B, FBXL5, TRIM46, AEBP2, AFTPH, PLXNC1, BRAF, ARID5A, RBM19,
NBAS, CLPX, GPR87, KCTD9, TACC3, CSGALNACT2, HINT3, SPAAR, GSPT2, NAP1L6P, SLC39A1, RMP64, CACNA1G, BUB3, MAST1, TP53RK, SLC5A11, PSMB6, TMEM229B, KCNB1, GLG1, SPPL2A, CAPN15, TMEM80, TMEM161A,
TDRD3, EGLN3, AGPS, PRICKLE3, CFAP99, PDXDC1, RAB30, HOMER1, ZIC1, HCAR3, CALU, TNFAIP1, MRRF, APOE, OLFML2A, RETREG1, CLEC16A, ZNF324B, PTEN, KCP, MEIS1, ECSIT, UBE2J1, IMPA1, NUBPL,
GUK1, SUSD4, MGRN1, ARIH2, TGFB3, YKT6, BLM, PPP1R9B, CPA4, SLC44A3, BORCS8, ENTPD3, SHKBP1, STX7, PLEKHG1, LARP1, GLRX, ARFGEF3, UFM1, ADORA3, RCL1, GALE, NFKBIB, MRPS16, STT3B,
TTC39B, CEP290, GNPAT, HAUS3, HLA-DMA, ZMYND10, SLC25A32, PCDH7, KIF9, ATP6V1E1, TG, AUNIP, PSMC5, C9orf85, TM7SF2, DONSON, BIN1, SAP30L, SPTSSB, IL18R1, MRPL46, SRXN1, IL13, DCUN1D3, DNM1,
FYTTD1, SLC3A2, RPL7, GPR35, ATP6V1C1, SLC28A1, NPB, FAM241A, GBF1, GZF1, MSLNL, PPAT, CC2D1A, TTC13, PITX1, HNRNPUL2-BSCL2, CTLA4, PPP1R14B, SRPRB, ADAT1, MMAB, TINF2, IGLL5, HSP90B1, VDR,
APRT, PIERCE1, UMAD1, NFIL3, OR51M1, NUDT7, SP140L, SCN7A, ZKSCAN1, TTC6, SORL1, HLA-B, IKBKE, CST6, NADSYN1, STEAP2, BEGAIN, RAD51C, GPR55, AGAP2, GNG8, GPALPP1, CFL1, PITPNB, C15orf61,
CCDC107, CYB5R4, ATRN, ERGIC3, PTDSS1, CCDC14, LIPA, BARHL1, ZCCHC7, DENND2C, ORAI1, PANK4, IMPA2, IQSEC1, THAP3, VIRMA, CS, TAS2R41, CDKL3, IL17B, ZNF788P, ISG20, DNAH2, NCOA6, WDR83OS,
TMEM212, HTRA2, GTF3C1, BCL9, CYP4B1, VRK2, ANXA4, BFSP1, BTBD3, SLC22A8, BRCC3, WNT5B, INHBE, GTF3C5, ZNF189, DCP2, EYA2, NPAS1, ZNF512, ANKRD13D, NAA38, PHLPP1, RALGPS1, TCF3, PPRC1,
CFDP1, DOCK11, BRIP1, TPGS2, CCNA2, PRPF19, DNAH11, MYL4, USP45, LILRA2, SMPD3, TEX26, SMCO4, KIRREL1, TBC1D2B, CLEC2A, TAF1D, BORCS5, FAM167A, RLF, DNAH6, DBX2, MAGI3, SLC25A40, RNF19A,
ZSCAN25, GOLGA2, EHMT1, SDHD, COPS2, SKAP1, ITGAE, DELE1, PHC2, RPUSD4, BPIFB1, MRPL53, LYRM1, KXD1, RERE, ARMC5, IL33R, DDX55, OVCH2, SHMT2, ZNF202, RNASEH2A, METRN, PEAR1, FUNDC1,
MS4A6E, EEF1A2, IER5L, ERICH5, SNX6, MTMR2, BBS9, DPYSL4, PYROXD1, PPP6C, FTO, NHLRC4, KCNE4, NDUFA10, AUH, VDAC2, PHF6, SNX33, PHKA2, PDZD2, PRLHR, ACSL4, ZBTB26, COMMD3, USO1,
METAP1, DAPK2, DERL2, DMD, CYP39A1, WDR48, CLEC2B, ATL1, CEP152, GCN1, INPPL1, SLC13A3, ATF3, CCDC47, SLC16A13, TSPAN13, AMDHD2, RNLS, TDP2, WNT7B, SPRY2, FOXI1, LGI4, NPR1, ARHGEF37,
HOXC5, TTLL5, SECTM1, CAMK2G, TNFRSF10A, HDAC5, F7, AMIGO3, SLC30A6, ELMOD2, SPATA6, PRPSAP2, RIMKLB, TIMM8B, TLE4, EEF1AKMT2, MPPE1, IP6K1, CFAP68, PHC3, CLDN1, CD74, MS4A5, STAP1, DNAJB12,
EMC9, SCN8A, C8orf44, DBH, CBFA2T2, FRMD8, VAPB, NCF2, ZNF652, PDZD7, MOCOS, TRIML2, TM4SF19, PLK2, PTPRF, FANCC, SLC9D1, UTRN, ZHX1-C8orf76, MED27, COL16A1, FNDC3A, NT5M, PTH1R, FGD3,
EDN1, PTH2R, SLC75A1, USP6NL, HIGD1C, RPL26L1, SYNJ2, MOB1A, PITRM1, SEC22C, CAMSAP2, CAMLG, SBK1, APOC2, IK, PCDH10, CDK13, ZFP69, TSEN54, APBA1, GINM1, NUPR1, ALKBH8, FERRY3, KLHL24,
PRKCE, ZNF474, BRCA1, ALDH3A2, GDPD3, COX16, USP3, HDHD3, ALCAM, C3orf62, ABT1, ZNF564, TESK2, AZIN1, FOXK2, PRKCD, DHX57, RPS3A, LRCH1, DFFB, MGAT5, COG3, C19orf33, AGO1, SDF2,
TAF6L, FZD8, A4GALT, ASPM, PPP6R1, ZNF836, IL17RD, USP41P, WDR31, SLC9A7, HGFAC, NIPA1, EPS8L2, CHST15, DNASE1L2, ZNF875, NBN, PIP4K2C, SIL1, NHLRC2, ZXDB, AXL, ACTN4, PCSK1N, ZNF354B,
NLN, DEF8, RPS9, PRKAR2B, MED10, ZNF473, TTC23L, FAM217B, RC3H1, PACS2, KCTD13, FAM216A, DACH2, TMEM267, OR11A1, ARL11, NDUFA12, SYNGR1, CNOT6, KIF18A, RUSC1, BBS2, WFDC8, FUNDC2, ATM,
ADCY1, TYW3, HPDL, RDH13, LEKR1, OVCH1, VWA7, SMYD3, TFF1, ATP1A1, RHOT2, TMED4, PHF7, ARID4A, DDX50, TYW1B, GPR68, FBXO6, ARF3, ABCG1, PATJ, DAB2, LAMP3, PNKP, B3GALNT2,
ADGRF2P, NKX2-8, SEC23B, SRPK2, HSPH1, IFT43, HOXB7, ITK, SPATA13, CAPN1, IQGAP2, MAMSTR, REPIN1, IL7R, HDAC6, TRIM68, LAP3, POFUT2, LTA, FZD3, NPRL3, CD68, TRIR, DYRK2, MESD,
ABI3, GDAP1, MIPEP, ITPRIPL2, PARL, TPRN, CCDC192, EFCAB7, CEP250, SLFN12, ZSCAN12, SYNJ2BP-COX16, ZNF561, DNAH14, ZNF358, UGT1A3, EMILIN3, ANKK1, HNRNPD, EPB41L4A, BCL6, CYB5A, RAB40AL, IGLV3-1, TWSG1,
RIC8B, ZNF274, CAMP, LIMD2, GLUL, KLRK1, SLC25A53, CYSTM1, IGLV3-9, TRAJ48, ANKRD46, TMEM127, WDR1, TXNL4B, ZBTB38, KLHL4, EXTL1, KCTD2, SPTBN2, PLEKHH1, SCLY, LITAF, RGMB, SRP72, FASTKD5

Transcription factor: CREBBP (CREB binding lysine acetyltransferase)
